Disease: acute promyelocytic leukemia
Species: Rattus norvegicus
Database: Rat Genome Database disease ontology annotations
Description: An acute myeloid leukemia characterized by accumulation of promyelocytes in the bone marrow and by a translocation between chromosomes 15 and 17.
Identifier: DOID:0060318
Synonyms: acute myeloblastic leukaemia type 3; acute myeloblastic leukemia type 3; acute myeloid leukaemia M3; acute myeloid leukemia, M3; acute promyelocytic leukaemia; acute promyelocytic leukemias
Parent terms: is a acute myeloid leukemia
Child terms with annotated genes: acute promyelocytic leukemia with PLZF/RARA (1)
Evidence codes: ISO sequence orthology

Genes annotated directly (60):
- Kit (KIT proto-oncogene receptor tyrosine kinase): ISO from CTD PMID:26285909
- Cdkn2b (cyclin-dependent kinase inhibitor 2B): disease progression, ISO PMID:12750706
- Irf2bp2 (interferon regulatory factor 2 binding protein 2): ISO from CTD PMID:25583766
- Gli1 (GLI family zinc finger 1): ISO from CTD PMID:23867347
- Il17a (interleukin 17A): ISO from CTD PMID:22617429
- Gli2 (GLI family zinc finger 2): ISO from CTD PMID:23867347
- Mtarc2 (mitochondrial amidoxime reducing component 2): ISO from CTD PMID:32929351
- Smo (smoothened, frizzled class receptor): ISO from CTD PMID:23867347
- Tet2 (tet methylcytosine dioxygenase 2): ISO from CTD PMID:26285909
- Dapk2 (death-associated protein kinase 2): ISO from CTD PMID:28978663
- F3 (coagulation factor III, tissue factor): ISO PMID:10726043; ISO from CTD PMID:16206674
- Gphn (gephyrin): ISO from CTD PMID:32929351
- Rap1gap (Rap1 GTPase-activating protein): ISO from CTD PMID:22614916
- Birc5 (baculoviral IAP repeat-containing 5): ISO from CTD PMID:27770503
- Itgal (integrin subunit alpha L): ISO from CTD PMID:16764927
- Ncam1 (neural cell adhesion molecule 1): disease progression, ISO PMID:24296270
- Nras (NRAS proto-oncogene, GTPase): ISO from CTD PMID:26285909
- Slit2 (slit guidance ligand 2): ISO from CTD PMID:33120864
- Npm1 (nucleophosmin 1): ISO from CTD PMID:14508522; ISO PMID:15659732
- Lep (leptin): ISO from CTD PMID:32929351
- Plat (plasminogen activator, tissue type): ISO PMID:10861807
- Itgam (integrin subunit alpha M): ISO from CTD PMID:16764927
- Myc (MYC proto-oncogene, bHLH transcription factor): ISO PMID:21059853 | onset, ISO PMID:21059853
- Msh2 (mutS homolog 2): ISO from ClinVar PMID:25741868
- Trib3 (tribbles pseudokinase 3): ISO from CTD PMID:32929351
- Itgb2 (integrin subunit beta 2): ISO from CTD PMID:16764927
- Ptpn11 (protein tyrosine phosphatase, non-receptor type 11): ISO from CTD PMID:32417439
- Fndc3b (fibronectin type III domain containing 3B): ISO from CTD PMID:28314734
- Zbtb16 (zinc finger and BTB domain containing 16): ISO from CTD PMID:23208507; ISO PMID:8387545
- Pml (PML nuclear body scaffold): ISO from CTD PMID:10742073; ISO PMID:9122233
- Dnmt3a (DNA methyltransferase 3 alpha): ISO from CTD PMID:26285909
- Cd44 (CD44 molecule): ISO from CTD PMID:16208414
- Dhcr7 (7-dehydrocholesterol reductase): ISO from CTD PMID:32929351
- Akt1 (AKT serine/threonine kinase 1): ISO from CTD PMID:12556562
- Pramex1 (PRAME like, X-linked 1): severity, ISO PMID:18815192
- Wt1 (WT1 transcription factor): ISO from CTD PMID:26285909
- Flt3 (Fms related receptor tyrosine kinase 3): ISO from CTD PMID:17454189
- Col6a3 (collagen type VI alpha 3 chain): ISO from ClinVar PMID:20301676
- Itgax (integrin subunit alpha X): ISO from CTD PMID:16764927
- Ifng (interferon gamma): ISO from CTD PMID:22617429
- Rock1 (Rho-associated coiled-coil containing protein kinase 1): ISO from CTD PMID:32417439
- Thbd (thrombomodulin): ISO from CTD PMID:16206674
- Idh1 (isocitrate dehydrogenase (NADP(+)) 1): ISO from CTD PMID:26285909
- Idh2 (isocitrate dehydrogenase (NADP(+)) 2): ISO from CTD PMID:26285909
- Me1 (malic enzyme 1): ISO from CTD PMID:32929351
- Prkar1a (protein kinase cAMP-dependent type I regulatory subunit alpha): ISO from CTD PMID:17712046
- Kmt2e (lysine methyltransferase 2E): severity, ISO PMID:24796963
- Cebpa (CCAAT/enhancer binding protein alpha): ISO from CTD PMID:16788101
- Pparg (peroxisome proliferator-activated receptor gamma): ISO from CTD PMID:32929351
- Rara (retinoic acid receptor, alpha): ISO from OMIM; ISO from CTD PMID:10742073; ISO PMID:15659732
- Retn (resistin): ISO from CTD PMID:32929351
- Ltc4s (leukotriene C4 synthase): ISO from CTD PMID:32929351
- Cebpe (CCAAT/enhancer binding protein epsilon): ISO from CTD PMID:16788101
- Tmem127 (transmembrane protein 127): ISO from ClinVar PMID:25741868
- Top2a (DNA topoisomerase II alpha): ISO from ClinVar
- Asxl1 (ASXL transcriptional regulator 1): ISO from CTD PMID:26285909
- Abca1 (ATP binding cassette subfamily A member 1): ISO from CTD PMID:32929351
- Aqp9 (aquaporin 9): ISO from CTD PMID:23563754
- Gstt1 (glutathione S-transferase theta 1): susceptibility, ISO PMID:21875282
- Lat2 (linker for activation of T cells family, member 2): ISO from CTD PMID:32587277
